Disease: kidney disease
Species: Homo sapiens
Database: Alliance of Genome Resources disease annotations
Description: A urinary system disease that is located in the kidney.
Identifier: DOID:557
Synonyms: impaired renal function disease; kidney diseases; KIDNEY DISORDER; KIDNEY DYSFUNCTION; nephropathy; renal disease
Parent terms: is a urinary system disease
Child terms with annotated genes: polyomavirus-associated nephropathy (1); renal fibrosis (94); autosomal dominant tubulointerstitial kidney disease (6); glycogen storage disease X (1); obstructive nephropathy (3); renal hypoplasia (2); congenital anomalies of the kidney and urinary tract (15); multinucleated neurons, anhydramnios, renal dysplasia, cerebellar hypoplasia and hydranencephaly (1); kidney cortex disease (1); hypophosphatemic nephrolithiasis/osteoporosis (6); immunoglobulin light chain amyloidosis (3); autoimmune interstitial lung, joint, and kidney disease (2); neurodevelopmental disorder with microcephaly, cataracts, and renal abnormalities (1); Joubert syndrome 5 (1); Joubert syndrome 6 (1); Joubert syndrome 9 (1); renal hypertension (58); kidney failure (384); nephritis (283); hydronephrosis (9); Hantavirus hemorrhagic fever with renal syndrome (11); nephrosclerosis (6); granulomatosis with polyangiitis (10); nephrogenic diabetes insipidus (12); secondary hyperparathyroidism of renal origin (1); nephrocalcinosis (9); renal osteodystrophy (1); renal agenesis (5); renal artery disease (5); pyelitis (17); renal artery obstruction (3); cystic kidney disease (135); anuria (1); renal tubular transport disease (90); proteinuria (223); nephrolithiasis (45); Glomerular Diseases (243); Kidney Neoplasms (273); Hyperoxaluria (3); Zellweger syndrome (19); diabetes insipidus (22); renal tuberculosis (1); Goodpasture syndrome (47)
Further genes annotated only to more specific terms: 892
Evidence codes: IAGP association of genotype and phenotype; IDA direct assay; IEA electronic annotation; IEP expression pattern; IMP mutant phenotype

Associated genes (334):
- CASP9: marker via orthology, IEA based on Casp9 (Rno)
- INS: implicated via orthology, IEA based on Ins2 (Rno)
- MLXIPL: marker via orthology, IEA based on Mlxipl (Rno)
- STAT3: implicated via orthology, IEA based on Stat3 (Rno)
- RAB5A (RAB5A, member RAS oncogene family): implicated via orthology, IEA based on Rab5 (Dme)
- RYR1: marker via orthology, IEA based on Ryr1 (Rno)
- IGF1: marker via orthology, IEA based on Igf1 (Rno) | marker, IEP PMID:17194636
- ADRB2: implicated via orthology, IEA based on Adrb2 (Rno)
- MYH9: implicated via orthology, IEA based on myh9a (Dre) | marker, IEP PMID:22313957
- PRMT1: marker via orthology, IEA based on Prmt1 (Rno)
- CAMK2A: marker via orthology, IEA based on Camk2a (Rno)
- PTH: implicated, IAGP PMID:22777106
- SLC2A1: marker via orthology, IEA based on Slc2a1 (Rno) | implicated, IAGP PMID:15745834; IAGP PMID:26337659
- VDR: marker via orthology, IEA based on Vdr (Rno)
- ACTN1: marker, IEP PMID:35592524
- PON1: implicated, IAGP PMID:15270786; IDA PMID:19207863
- EP300: marker via orthology, IEA based on Ep300 (Rno)
- G6PD: marker via orthology, IEA based on G6pd (Rno)
- KLKB1: marker, IEP PMID:12716755
- ATP5F1B: implicated via orthology, IEA based on Atp5f1b (Rno)
- TGFB1: marker via orthology, IEA based on Tgfb1 (Rno)
- EDN1: marker, IEP PMID:18346810
- APOA2: marker, IEP PMID:11126402; IEP PMID:9829487
- GPX1: implicated, IAGP PMID:16249459 | marker via orthology, IEA based on Gpx1 (Rno)
- MET: implicated, IAGP PMID:9140397
- F2: marker, IEP PMID:14983223; IEP PMID:21955218 | implicated, IAGP PMID:21574459
- PLAU: marker via orthology, IEA based on Plau (Rno) | marker, IEP PMID:18336603
- LAMB2: marker via orthology, IEA based on Lamb2 (Rno)
- GRK3: marker via orthology, IEA based on Grk3 (Rno)
- KL: implicated via orthology, IEA based on klo-1 (Cel), klo-2 (Cel) | marker via orthology, IEA based on Kl (Rno)
- CD38: implicated, IDA PMID:19300526 | implicated via orthology, IEA based on Cd38 (Rno)
- HLA-B: marker, IEP PMID:35592524
- APOC3: implicated, IAGP PMID:16813599
- SMAD6: marker via orthology, IEA based on Smad6 (Rno)
- CYP19A1: implicated via orthology, IEA based on Cyp19a1 (Rno)
- PDGFRB: marker, IEP PMID:15067514
- FUCA1: marker, IEP PMID:8343614
- CASP12: marker via orthology, IEA based on Casp12 (Rno)
- IL1RN: implicated, IAGP PMID:16174285
- COL6A3: marker, IEP PMID:35592524
- CCL2: implicated via orthology, IEA based on Ccl2 (Rno) | marker, IEP PMID:19097668; IEP PMID:19409809
- IL1B (interleukin 1 beta): implicated via orthology, IEA based on Il1b (Rno)
- APOL1: implicated via orthology, IEA based on apol1 (Dre)
- TREM1: marker, IEP PMID:30478987 | marker via orthology, IEA based on Trem1 (Rno)
- GSR: marker via orthology, IEA based on Gsr (Rno) | marker, IEP PMID:23626958
- MIF: marker via orthology, IEA based on Mif (Rno)
- PTGS2: implicated via orthology, IEA based on Ptgs2 (Rno)
- FN1: marker, IEP PMID:35592524 | marker via orthology, IEA based on Fn1 (Rno)
- SERPINF1: marker via orthology, IEA based on Serpinf1 (Rno) | implicated, IDA PMID:23884140 | marker, IEP PMID:18523656
- ALB: marker via orthology, IEA based on Alb (Rno) | marker, IEP PMID:19246226
- PDGFB: marker, IEP PMID:15067514
- LPL: implicated, IAGP PMID:16813599
- GRK6: marker via orthology, IEA based on Grk6 (Rno)
- MT-ATP6: implicated via orthology, IEA based on ATP6 (Sce)
- IL10: implicated, IAGP PMID:19031431
- LTA: implicated, IAGP PMID:18575614
- MLLT3 (MLLT3 super elongation complex subunit): marker via orthology, IEA based on Mllt3 (Rno)
- HIF1A: marker via orthology, IEA based on Hif1a (Rno)
- COL4A1: implicated via orthology, IEA based on Col4a1 (Mmu)
- HSPA8: marker, IEP PMID:17330940
- KIRREL1: implicated via orthology, IEA based on kirre (Dme)
- ARID1B: marker, IEP PMID:14633620
- LCTL (lactase like): implicated via orthology, IEA based on klo-1 (Cel), klo-2 (Cel)
- GFPT1: marker, IEP PMID:9519709
- CNDP1: implicated, IAGP PMID:21393041
- GFPT2: implicated, IAGP PMID:14764791
- KRAS: implicated via orthology, IEA based on Kras (Rno)
- PECAM1: marker, IEP PMID:15042541
- CACNA1G (calcium voltage-gated channel subunit alpha1 G): marker via orthology, IEA based on Cacna1g (Rno)
- CDC42: implicated via orthology, IEA based on Cdc42 (Dme)
- UTS2R: marker via orthology, IEA based on Uts2r (Rno) | marker, IEP PMID:15492948
- TGIF1: marker via orthology, IEA based on Tgif1 (Rno)
- CXCL10: marker, IEP PMID:17425653; IEP PMID:19073786
- RBP4: marker, IEP PMID:17568782
- NOX4: implicated via orthology, IEA based on Nox4 (Rno)
- FASLG: marker, IEP PMID:17851466
- MTRR (5-methyltetrahydrofolate-homocysteine methyltransferase reductase): implicated, IAGP PMID:18774994
- RAB17: implicated via orthology, IEA based on Rab5 (Dme)
- TNF: marker via orthology, IEA based on Tnf (Rno) | marker, IEP PMID:14613268 | implicated, IAGP PMID:16141456
- NOS2: marker via orthology, IEA based on Nos2 (Rno)
- CACNA1S: marker via orthology, IEA based on Cacna1s (Rno)
- F3: marker, IEP PMID:15004866
- IGF2: implicated, IDA PMID:9336345 | marker via orthology, IEA based on Igf2 (Rno)
- HLA-DPB1: marker, IEP PMID:35592524
- TIMP3: implicated, IDA PMID:15217927
- NPPB: marker, IEP PMID:10404802
- LIPC: implicated, IAGP PMID:16928730; IAGP PMID:15983323
- GSK3B: implicated via orthology, IEA based on Gsk3b (Rno)
- GRK4: marker via orthology, IEA based on Grk4 (Rno)
- RAC3: implicated via orthology, IEA based on Rac1 (Dme)
- GSTM1: implicated, IAGP PMID:17617661
- SPARC: marker via orthology, IEA based on Sparc (Rno)
- APOH: marker, IEP PMID:11302005
- DLG3: implicated via orthology, IEA based on dlg1 (Dme)
- COL1A1: marker via orthology, IEA based on Col1a1 (Rno)
- CAPN10: marker via orthology, IEA based on Capn10 (Rno)
- TNFSF10: marker, IEP PMID:18287563
- PPARG (peroxisome proliferator activated receptor gamma): implicated via orthology, IEA based on Pparg (Rno)
- ADRA2B: implicated, IAGP PMID:15660746
- MAPK1: marker, IEP PMID:15213271; IEP PMID:19923143
- ITGB2: marker, IEP PMID:35592524
- CAV1: marker, IEP PMID:35592524
- CD247: implicated via orthology, IEA based on Cd247 (Rno)
- GPX3: marker, IEP PMID:17269729 | marker via orthology, IEA based on Gpx3 (Rno)
- HMOX1: marker via orthology, IEA based on Hmox1 (Rno)
- XYLT1: implicated, IAGP PMID:17003309 | marker via orthology, IEA based on Xylt1 (Rno)
- CCNE1: marker via orthology, IEA based on Ccne1 (Rno)
- AKR1B1: marker, IEP PMID:9215310 | implicated, IAGP PMID:9000706
- ACVR1: marker via orthology, IEA based on Acvr1 (Rno)
- DLG1: implicated via orthology, IEA based on dlg1 (Dme)
- NDUFS3: marker via orthology, IEA based on Ndufs3 (Rno)
- SERPINE1: marker via orthology, IEA based on Serpine1 (Rno) | marker, IEP PMID:10809802
- NPPA: implicated, IAGP PMID:15111511 | marker via orthology, IEA based on Nppa (Rno) | marker, IEP PMID:10404802
- HLA-DMA: marker, IEP PMID:35592524
- DKK1: implicated via orthology, IEA based on Dkk1 (Rno)
- CSF1R: marker via orthology, IEA based on Csf1r (Rno)
- XDH: implicated via orthology, IEA based on Xdh (Rno)
- MMP12 (matrix metallopeptidase 12): implicated, IAGP PMID:21277817
- HSPA1A: implicated, IAGP PMID:18518860
- KLB: implicated via orthology, IEA based on klo-1 (Cel), klo-2 (Cel)
- HSPB1: marker, IEP PMID:21931298 | marker via orthology, IEA based on Hspb1 (Rno)
- MFN2: marker via orthology, IEA based on Mfn2 (Rno)
- CCR5: implicated, IAGP PMID:12610055; IAGP PMID:17428349
- HSPA5: marker via orthology, IEA based on Hspa5 (Rno)
- LEPR: implicated via orthology, IEA based on Lepr (Rno)
- CYGB: marker via orthology, IEA based on Cygb (Rno)
- LMNA: implicated, IAGP PMID:16117820
- CREB1: marker via orthology, IEA based on Creb1 (Rno)
- AGER: implicated, IAGP PMID:21533139; IAGP PMID:14747204 | marker, IEP PMID:23091285 | marker via orthology, IEA based on Ager (Rno)
- PRSS1: marker, IEP PMID:18428024
- FABP2: implicated, IAGP PMID:16249461
- KNG1: implicated, IAGP PMID:17065357
- HDAC4: marker via orthology, IEA based on Hdac4 (Rno) | marker, IEP PMID:24717296
- AGXT (alanine--glyoxylate aminotransferase): implicated, IAGP PMID:2039493; IAGP PMID:8101040
- MMP3: marker, IEP PMID:9211353
- APOL4 (apolipoprotein L4): implicated via orthology, IEA based on apol1 (Dre)
- F7: marker, IEP PMID:15608477
- VHL: marker via orthology, IEA based on Vhl (Rno)
- HSPA1B: implicated, IAGP PMID:18518860
- CASP7: marker via orthology, IEA based on Casp7 (Rno)
- ALOX5AP: marker via orthology, IEA based on Alox5ap (Rno) | implicated, IAGP PMID:19288030
- GATM: marker via orthology, IEA based on Gatm (Rno)
- ITGA2: implicated, IDA PMID:8989742
- VEGFA: marker, IEP PMID:15610240
- AMN: implicated via orthology, IEA based on Amnionless (Dme)
- APOL3: implicated via orthology, IEA based on apol1 (Dre)
- FGF23: marker via orthology, IEA based on Fgf23 (Rno)
- TLR2: marker via orthology, IEA based on Tlr2 (Rno)
- ACE: implicated, IAGP PMID:10862638; IAGP; IAGP PMID:8314010 | implicated via orthology, IEA based on Ace (Rno)
- RAC2: implicated via orthology, IEA based on Rac1 (Dme)
- AGTR2: marker via orthology, IEA based on Agtr2 (Rno)
- SELP: marker via orthology, IEA based on Selp (Rno) | marker, IEP PMID:18026823
- DLG4: implicated via orthology, IEA based on dlg1 (Dme)
- CDKN2A: marker, IEP PMID:17369505 | implicated, IAGP PMID:11037653
- APAF1: implicated via orthology, IEA based on Apaf1 (Rno)
- PDGFA: marker, IEP PMID:12808179
- VWF: marker, IEP PMID:35592524
- APOB: marker, IEP PMID:19324028
- ADORA1: implicated via orthology, IEA based on Adora1 (Rno)
- TNFRSF11B: marker, IEP PMID:20727867; IEP PMID:18719882
- LNPEP: marker, IEP PMID:1789335
- TP53: marker via orthology, IEA based on Tp53 (Rno)
- HAS2: marker via orthology, IEA based on Has2 (Rno)
- PAX2: marker via orthology, IEA based on Pax2 (Rno)
- TNFRSF1A: marker, IEP PMID:14613268; IEP PMID:19073786; IEP PMID:22042131
- RAB5C: implicated via orthology, IEA based on Rab5 (Dme)
- KIRREL2: implicated via orthology, IEA based on kirre (Dme)
- RAP1A: marker via orthology, IEA based on Rap1a (Rno)
- AQP2: marker, IEP PMID:12218327
- HDAC2: marker via orthology, IEA based on Hdac2 (Rno) | marker, IEP PMID:24717296
- CFL1: marker via orthology, IEA based on Cfl1 (Rno)
- DCN: implicated, IAGP PMID:12187087 | marker, IEP PMID:11259366
- ENG: marker, IEP PMID:19395281
- CASP3: marker via orthology, IEA based on Casp3 (Rno)
- CLU: marker via orthology, IEA based on Clu (Rno)
- RUNX2: marker via orthology, IEA based on Runx2 (Rno)
- FTO: implicated, IAGP PMID:29154870; IAGP PMID:34134115; IAGP PMID:29410390
- IGFBP1: implicated, IAGP PMID:16306374
- UTS2: marker, IEP PMID:15492948; IEP PMID:15476950 | marker via orthology, IEA based on Uts2 (Rno)
- HDAC5: marker via orthology, IEA based on Hdac5 (Rno) | marker, IEP PMID:24717296
- PON2: implicated, IAGP PMID:11206400; IAGP PMID:11918623
- KIRREL3: implicated via orthology, IEA based on kirre (Dme)
- RAC1: implicated via orthology, IEA based on Rac1 (Dme)
- VANGL2: marker, IEP PMID:12011999
- NPHS1: implicated via orthology, IEA based on sns (Dme) | marker via orthology, IEA based on Nphs1 (Rno)
- NOS3: marker via orthology, IEA based on Nos3 (Rno) | implicated, IAGP PMID:10868974
- LCT: implicated via orthology, IEA based on klo-2 (Cel)
- CYBA: implicated, IAGP PMID:14747204
- APOC1: marker, IEP PMID:12753304
- CRP: implicated, IDA PMID:22885250 | marker, IEP PMID:22590912
- SOD2: implicated, IAGP PMID:17192491
- PDGFRA: marker, IEP PMID:35592524
- SREBF1: marker via orthology, IEA based on Srebf1 (Rno) | implicated, IMP PMID:17961514
- GHR: marker via orthology, IEA based on Ghr (Rno)
- EDNRA: implicated via orthology, IEA based on Ednra (Rno)
- C3: marker via orthology, IEA based on C3 (Rno)
- AHSG: marker, IEP PMID:15698447
- VCAM1: marker, IEP PMID:20138682 | marker via orthology, IEA based on Vcam1 (Rno)
- SOD1 (superoxide dismutase 1): implicated, IMP PMID:11522679; IAGP PMID:17914031
- BGLAP: marker, IEP PMID:9347246
- C5: marker via orthology, IEA based on C5 (Rno)
- APOL6: implicated via orthology, IEA based on apol1 (Dre)
- ERBB2 (erb-b2 receptor tyrosine kinase 2): implicated, IDA PMID:16771730
- CHEK2: marker via orthology, IEA based on Chek2 (Rno)
- AGT: implicated, IAGP PMID:19014923; IAGP PMID:10862638; IAGP PMID:8772723; 1 more
- FLT1: marker, IEP PMID:15610240; IEP PMID:11448916
- HAVCR1: marker, IEP PMID:23547217; IEP PMID:20980978; IEP PMID:22015481 | marker via orthology, IEA based on Havcr1 (Rno)
- TRPC1 (transient receptor potential cation channel subfamily C member 1): marker via orthology, IEA based on Trpc1 (Rno)
- CTLA4: implicated, IAGP PMID:22700162 | marker, IEP PMID:18026823
- CYP27B1: marker via orthology, IEA based on Cyp27b1 (Rno)
- TCF7L2: implicated, IAGP PMID:19506043
- TRPC6: implicated via orthology, IEA based on Trpc6 (Rno)
- CASP8: marker via orthology, IEA based on Casp8 (Rno)
- UMOD: implicated via orthology, IEA based on Umod (Mmu)
- LTC4S: marker via orthology, IEA based on Ltc4s (Rno)
- RHOA: marker, IEP PMID:35592524
- ITPR1: marker via orthology, IEA based on Itpr1 (Rno)
- CST3: marker via orthology, IEA based on Cst3 (Rno) | marker, IEP PMID:19132849; IEP PMID:19291539
- HNF4A: marker via orthology, IEA based on Hnf4a (Rno)
- HGF: implicated, IMP PMID:16340242
- SREBF2: marker via orthology, IEA based on Srebf2 (Rno)
- S100B: marker via orthology, IEA based on S100b (Rno)
- CCL20: marker via orthology, IEA based on Ccl20 (Rno)
- COL1A2: marker, IEP PMID:35592524
- PLAT: marker, IEP PMID:16598198
- DLG2 (discs large MAGUK scaffold protein 2): implicated via orthology, IEA based on dlg1 (Dme)
- TF: implicated via orthology, IEA based on Tf (Rno)
- NTRK2: implicated via orthology, IEA based on Ntrk2 (Rno)
- TNFRSF10A: marker, IEP PMID:10693703
- GC (GC vitamin D binding protein): marker via orthology, IEA based on Gc (Rno)
- HSD11B1: implicated, IAGP PMID:32453474
- UBA52: marker, IEP PMID:17634209
- JAK2: implicated via orthology, IEA based on Jak2 (Rno)
- HTR2A: implicated via orthology, IEA based on Htr2a (Rno) | implicated, IMP PMID:12213354
- CEP290: implicated, IAGP PMID:29146704
- TGFBR2: marker via orthology, IEA based on Tgfbr2 (Rno)
- TIMP2: marker via orthology, IEA based on Timp2 (Rno)
- RELB: implicated via orthology, IEA based on Relb (Rno)
- LCN2: marker, IEP PMID:22015481; IEP PMID:23547217 | marker via orthology, IEA based on Lcn2 (Rno)
- RAB5B: implicated via orthology, IEA based on Rab5 (Dme)
- NAT2: implicated, IAGP PMID:10591543
- APOA1: marker, IEP PMID:9829487
- NQO1: marker via orthology, IEA based on Nqo1 (Rno)
- GSTT1: implicated, IAGP PMID:15927971; IAGP PMID:17617661
- HNF1B: implicated, IAGP PMID:17971380; IAGP PMID:16971658
- MTHFR: implicated, IAGP PMID:14737040
- AZIN1: marker via orthology, IEA based on Azin1 (Rno)
- TGFBR1: marker via orthology, IEA based on Tgfbr1 (Rno)
- MIR21: marker via orthology, IEA based on Mir21 (Rno)
- KEAP1: implicated via orthology, IEA based on Keap1 (Rno)
- APOLD1: implicated via orthology, IEA based on apol1 (Dre)
- SOCS1: implicated via orthology, IEA based on Socs1 (Rno)
- BIRC5 (baculoviral IAP repeat containing 5): marker, IEP PMID:11150435
- IGF1R: marker via orthology, IEA based on Igf1r (Rno)
- ENPP1: implicated, IAGP PMID:19506043
- S100A1: marker via orthology, IEA based on S100a1 (Rno)
- TOP2A: marker, IEP PMID:19539329
- ALOX5: marker via orthology, IEA based on Alox5 (Rno)
- ADIPOQ (adiponectin, C1Q and collagen domain containing): marker, IEP PMID:21945031; IEP PMID:17970779 | implicated, IAGP PMID:23260797
- REN: implicated via orthology, IEA based on Ren (Rno) | implicated, IAGP PMID:16116425; IAGP
- HLA-DRA: marker, IEP PMID:35592524
- TNFRSF1B: marker, IEP PMID:16408124; IEP PMID:19073786; IEP PMID:22266664
- PGF: marker, IEP PMID:21988672
- PTEN: marker via orthology, IEA based on Pten (Rno)
- HLA-DMB: marker, IEP PMID:35592524
- IL6 (interleukin 6): implicated, IAGP PMID:19542902; IDA PMID:18716362 | implicated via orthology, IEA based on Il6 (Rno)
- HNF1A: marker via orthology, IEA based on Hnf1a (Rno)
- CUBN: implicated via orthology, IEA based on Cubn (Dme) | marker via orthology, IEA based on Cubn (Rno)
- PROS1: marker, IEP PMID:29511111 | marker via orthology, IEA based on Pros1 (Rno) | implicated, IMP PMID:29511111
- HP (haptoglobin): marker, IEP PMID:19279121
- FGF21: marker, IEP PMID:25625802
- GRK2: marker via orthology, IEA based on Grk2 (Rno)
- ICAM1: marker, IEP PMID:18299691; IEP PMID:7686390 | implicated via orthology, IEA based on Icam1 (Rno) | implicated, IAGP PMID:18505543
- MMP2: implicated via orthology, IEA based on Mmp2 (Rno) | marker via orthology, IEA based on Mmp2 (Rno)
- CD36: marker via orthology, IEA based on Cd36 (Rno)
- NFE2L2: implicated via orthology, IEA based on Nfe2l2 (Rno)
- AGTR1: implicated, IAGP PMID:12476891; IAGP | implicated via orthology, IEA based on Agtr1a (Rno)
- VTN (vitronectin): marker via orthology, IEA based on Vtn (Rno)
- CYP24A1: marker via orthology, IEA based on Cyp24a1 (Rno)
- MTOR: implicated via orthology, IEA based on Mtor (Rno) | implicated, IAGP PMID:28536139; IMP PMID:23678040
- IRS2: marker, IEP PMID:23617393
- PRSS2: marker, IEP PMID:18428024
- MMP9: implicated, IAGP PMID:11576356 | marker via orthology, IEA based on Mmp9 (Rno)
- AKT1: marker, IEP PMID:17646270
- PPP3CA: marker via orthology, IEA based on Ppp3ca (Rno)
- LCK: implicated via orthology, IEA based on Src64B (Dme)
- ABCC3: marker via orthology, IEA based on Abcc3 (Rno)
- PRKCB: implicated via orthology, IEA based on Prkcb (Rno) | marker, IEP PMID:35592524
- CCN2: marker via orthology, IEA based on Ccn2 (Rno)
- SPP1: implicated via orthology, IEA based on Spp1 (Rno)
- CCL5: marker, IEP PMID:18326229 | implicated via orthology, IEA based on Ccl5 (Rno) | implicated, IAGP PMID:12610055
- PPARGC1A: implicated, IAGP PMID:19900151 | marker, IEP PMID:21784897
- NFATC1: marker via orthology, IEA based on Nfatc1 (Rno)
- RAMP2: marker via orthology, IEA based on Ramp2 (Rno)
- EGF: marker, IEP PMID:17475821; IEP PMID:19357719
- TGFBI: marker via orthology, IEA based on Tgfbi (Rno)
- KLK1: implicated, IDA PMID:17272402
- FMOD: marker, IEP PMID:11259366
- CD40LG: marker, IEP PMID:18756582
- NOTCH4: marker, IEP PMID:20706108 | marker via orthology, IEA based on Notch4 (Rno)
- TRIP10: implicated via orthology, IEA based on Trip10 (Rno)
- ACE2: marker, IEP PMID:19034303; IEP PMID:19077419
- VPS33B: implicated, IAGP PMID:15052268
- ERRFI1: marker via orthology, IEA based on Errfi1 (Rno)
- CAT: implicated via orthology, IEA based on Cat (Rno)
- FGF2: marker, IEP PMID:19279131
- CYP11B2: implicated, IAGP PMID:16672053
- BMP7: marker via orthology, IEA based on Bmp7 (Rno)
- CCL11: marker, IEP PMID:21113841
- GBA3: implicated via orthology, IEA based on klo-1 (Cel), klo-2 (Cel)
- MKI67: marker via orthology, IEA based on Mki67 (Rno)
- AHR: implicated via orthology, IEA based on Ahr (Rno)
- FAS: marker via orthology, IEA based on Fas (Rno) | marker, IEP PMID:17851466; IEP PMID:18287563
- BDNF: implicated via orthology, IEA based on Bdnf (Rno)
- CDKN1B: marker via orthology, IEA based on Cdkn1b (Rno)
- APOE: implicated, IAGP PMID:21127830; IMP PMID:10903326; IAGP PMID:9176854; 1 more
- MMP1: implicated, IAGP PMID:19843588
- BECN1: marker via orthology, IEA based on Becn1 (Rno)
- CPB2: marker, IEP PMID:12574207 | implicated, IAGP PMID:22932273
- GIPR: implicated, IMP PMID:19211686
- EPAS1: marker via orthology, IEA based on Epas1 (Rno)
- PALS1: implicated via orthology, IEA based on sdt (Dme)
- GLO1: implicated, IAGP PMID:21738003
- APOL5: implicated via orthology, IEA based on apol1 (Dre)
- EPO: marker, IEP PMID:19619913 | implicated, IAGP PMID:18458324; IDA PMID:19356735
- ENO2: marker, IEP PMID:18459456
- ESR1: marker via orthology, IEA based on Esr1 (Rno) | implicated, IAGP PMID:18305958
- HFE: implicated, IAGP PMID:15347835
- RETN: marker, IEP PMID:21425555
- ADRB3: implicated, IAGP PMID:9867224
- TRPA1: implicated, IAGP PMID:40780049
- SERPINB7: implicated, IMP PMID:16443768; IAGP PMID:19690890
- CYP2J2: implicated, IDA PMID:21742052
- NOS1: implicated via orthology, IEA based on Nos1 (Rno)

Associated genes: implicated, IAGP (7):
- WNT4 (Wnt family member 4)
- CFH (complement factor H)
- FREM1 (FRAS1 related extracellular matrix 1)
- EXOC3L2 (exocyst complex component 3 like 2)
- ZMYM2 (zinc finger MYM-type containing 2)
- ROBO1 (roundabout guidance receptor 1)
- IFT56 (intraflagellar transport 56)

Shown not to apply (14):
- ACE : not implicated, IAGP PMID:11938025; IAGP PMID:7729604
- ACE2 : not implicated, IAGP PMID:18235039
- ADIPOQ : not implicated, IAGP PMID:23260797
- AGT : not implicated, IAGP PMID:11938025
- APOE : not implicated, IAGP PMID:11495633
- CCR2 (C-C motif chemokine receptor 2): not implicated, IAGP PMID:11756347
- GSTM1 : not implicated, IAGP PMID:19752172
- GSTT1 : not implicated, IAGP PMID:19752172
- IL1RN : not implicated, IAGP PMID:17286233
- MTHFR : not implicated, IAGP PMID:18280442
- NOS3 : not implicated, IAGP PMID:10741691
- NPPA : not implicated, IAGP PMID:9681733
- PON1 : not implicated, IAGP PMID:24100645
- UCP1 (uncoupling protein 1): not implicated, IAGP PMID:15120704
